Transcription factor: ZNF561 (zinc finger protein 561)
Species: Homo sapiens
Database: ChEA3 tissue library, lymphatic
Content: genes co-expressed with the factor in samples of this tissue

Co-expressed genes (300):
ZNF252P, GTPBP10, COX18, ZNF708, AIRIM, CCDC186, ZNF555, LRP2BP, TRMT1L, PAQR8, SNAPC3, SYCP3, ZNF587B, CDK19, ZNF736, ZNF264, ZNF347, ZNF616, ANKAR, LTN1, STRN3, PTCD2, MBTD1, ZNF841, ZNF559,
ZNF780A, MAP2K4, ZNF483, FAM120C, SEPTIN14, ERBIN, ATR, RABEP1, ZBTB24, SLX4IP, TRNT1, MIOS, JAK2, RPS6KC1, DDI2, P2RY2, MARK2, ZRANB3, DMXL1, ZNF528, TMEM87B, GTF2A1, ZNF248, RC3H2, APPL2,
TRIM23, ZNF852, SLC25A30, NSMAF, MTCO1P29, MCM9, RP11-153M7.3, FERP1, PSME4, DSC2, SLC34A3, ZNF429, CLPX, KIAA0232, CCNT2, ZFYVE26, GRSF1, ZNF8, OMA1, DCAF10, NUP43, TERF2, GTF2H2B, RP11-846F4.10, CTD-2245F17.3,
ZNF623, RP11-554D14.3, PGBD4, CD300LB, WDR5B, RP3-405J10.5, MTDH, TOMM70, OR8B9P, TAF1A, DEFB126, CAPRIN2, STAG2, PTCD3, EIF2AK4, ZNF780B, TBC1D30, RP11-169L17.3, ARFGEF1, TMEM33, ANGEL2, MAK, CHD6, ZNF714, FERRY3,
COL28A1, LRRN2, ACSM6, PCBD2, RP11-476J6.1, HSPA8P13, ZNF621, CALM2P2, GLIPR1L2, DBT, FAR2P1, DCP2, MAK16, AC003989.3, ZNF107, MRPL42, RP11-713P14.1, SECISBP2L, OR13K1P, ZNF397, RP11-747E23.1, CTCF, RP11-548K12.3, RAB6C, OTUD6A,
RP11-433A19.2, RP11-268G12.2, KRTCAP3, KCTD19, TADA2A, ZNF766, ACP4, RP11-1281K21.10, IFT81, SYT4, PURB, RP11-478B11.2, BEST1, PCDHGB8P, WI2-2118C23.2, ZNF570, RP11-72M10.4, ZNF519P2, OR8X1P, RP11-232D9.4, ZNF398, SLC2A14, CSF2RA, PALS1, EML5,
CRISP3, OR1AA1P, PPARGC1B, PURA, ZNF559-ZNF177, ZNF491, RP5-837I24.1, ICE2, DTD2, ZNF200, BDP1, TMEM268, NUBPL, HECTD1, LGMNP1, DHX36, MGA, RAD52, ECPAS, ZNF43, SACK1A, UTP14C, ZNF557, TAF8, BBS4,
POGZ, CCDC125, LEMD3, RP11-419C19.3, FBXL20, AC006946.12, PRR14L, CARF, CCDC138, ZBTB37, SHOC2, ZNF507, TAS2R13, ATP11B, MFN1, RP11-285M22.2, PAPOLA, ABC12-47043100G14.2, REPS2, ZNF101, OFD1P5Y, PAGE4, CDC42EP3P1, RP11-928F19.3, CENPUP2,
OR8D1, SRD5A1, DDX6, OR11J2P, PROB1, ZNF840P, SLC7A8, TXNL4A, GP5, DTX2P1, FBXL17, PATE3, SH3GL1P2, RP11-500K19.2, RBMY2YP, AFTPH, ZFP30, AP005901.1, AP1G1, PDE10A, ZNF510, ACTR3B, ELK4, RP11-419C19.1, SAMD5,
PATJ, UBA6, NSD1, DTWD2, AC142525.1, SIKE1, UBN2, ZNF610, RALGAPB, ZNF254, RHBDD1, ANKRD26, HHAT, FGD4, SLC29A4, INTS8, ADGRG6, TTYH1, AMN1, TGS1, PMS2, ZNF770, NR2C2, USP45, OR8B1P,
OR8A2P, CTD-2309H9.4, AP4S1, RP1-154J13.2, CEP97, GTF2IP3, ZNF678, ZNF417, AP4E1, CTBP2P1, OR11J5P, KDM1B, UNC5A, RP11-28O3.1, GZF1, RP11-56B16.1, GYG2P1, RP11-678B3.1, CH17-260O16.1, RP11-174F8.1, FRAT2, ZFP91-CNTF, AGO1, SEL1L, TMCC1,
RALGAPA1, RNFT2, RPS26P5, UBR5, OR7E96P, CARS1P2, ANKUB1, KLHL8, AP000295.9, CEP104, PKNOX1, OBSCN-AS1, SLC36A3, RP11-521A24.1, DOP1B, ATP5MC2P4, AC010967.1, ZNF33BP1, OR8B4, AGO3, CTD-2537L20.1, NVL, CTC-461H2.2, MTCO3P2, UBL5P4
